Gene list: Agranular insular area, ventral part, layer 5
Species: Mus musculus (genes given as human orthologs)
Database: Harmonizome dataset Allen Brain Atlas Adult Mouse Brain Tissue Gene Expression Profiles
Set type: tissue
Association: gene-tissue associations by differential expression of gene across tissues
Measurement: gene expression by in situ hybridization

High expression (425):
GNG2, GBP5, CASK, GPATCH1, KLK5, SPPL2C, RECQL4, ADAM10, GNB4, ADD1, PRSS12, PNLIPRP2, NT5C, CLRN1, POLR2K, SH3GL3, ANKRA2, SYNGR4, KISS1, SSBP3, SEL1L, RMND5B, SMYD3, OR1S1, NANOS2,
UPK1A, PADI1, CYB5A, PON3, DKK2, NTNG2, CCDC116, CCDC175, ADAD1, GFRA2, PDIA5, KIF11, ZNF668, HACE1, BMP8A, SIRPA, FBXW9, ISLR2, SDHB, SDK1, CACNB1, RAB7A, PPP1R35, NNMT, LRRN4,
PGBD1, FBXO42, GPR162, HS3ST2, PPFIA3, LKAAEAR1, CYBA, LNX1, TNNC1, IL17A, GXYLT2, SLC22A24, RBM41, HAAO, NDC80, DOCK3, KRT80, AP3S1, ACTG1, EIPR1, DOK5, OPRK1, EI24, LRRIQ1, FCER2,
MED26, NAGK, DPPA5, NPHP4, CCKBR, HSBP1, SERTAD1, MARCHF6, SLITRK5, WDR4, JAZF1, FLOT1, LRFN2, TRAF4, TUBA1B, MRPL44, NAPA, CWC25, ADCY2, PDE7B, OR4M1, C2orf69, RTN4RL2, THRA, TCF23,
RAG1, DPM2, APOM, TYROBP, REG1A, SLC25A44, MTPN, NPAT, DDOST, GRIPAP1, KIAA0319, AHRR, HMGCR, VPS8, CCIN, PRR14, PSMB10, ABI2, CIBAR1, PRKAG1, HOGA1, ARHGAP25, PDLIM1, ZNF382, NFYA,
VOPP1, BMP3, COPS8, RNF167, IRF5, MYRIP, TRIM14, PXMP2, CIAO2A, SORBS2, TCAF1, SFRP5, FBXL3, SRR, AGK, RTN1, SLC37A2, ERICH6, IQCC, ST6GALNAC6, SLC39A10, CEP20, LMBRD2, NT5C2, VPS35,
WSB2, CDK8, TGIF2LX, PKN1, PSMD7, TMEM213, SLC41A2, RDH12, ACTN4, RCCD1, TNR, ARPC3, CELA2A, C1orf185, SYNE4, AGA, TOGARAM2, SNAP23, SHPK, EID1, SEC63, PHF21B, CALR, KIAA1217, ACKR3,
METTL13, FHL2, HSPA1L, DDA1, YAP1, TMEM14A, TWIST1, OTUD6A, RGS12, RAP2A, FYRD1, ST14, PSMD8, ATP6V0D1, TXNDC2, ENTPD5, SLC35G6, PRADC1, UTP25, CDYL2, PRPH, BRAP, CXXC5, PRKCI, SATB2,
ATG16L1, RNF130, ROCK2, EPHA2, RANBP9, CHST1, BRIP1, CRK, GTPBP2, SPG11, POU5F1, KAT2A, PPP2R2C, PCNX2, ATF7IP2, AMBN, EVC, FLRT1, ABCF1, POMK, IGSF21, KCNMB4, ARMC8, AP5M1, ROCK1,
B4GALT2, LIN7B, ZNF366, ZNF394, GTF2H3, ATP6V0C, QTGAL, SPPL3, LINS1, BCAS2, MBNL3, NVL, KCNT2, DDX19B, FRAS1, ADA, LDLRAD4, SUSD5, RARB, AGBL4, TM9SF3, TFEC, TMEM120B, JMJD4, ASIC5,
NMT2, ACO1, KIAA1191, EPHB6, TRAPPC6B, TBC1D24, NDUFC2, ITPA, PPP2R1B, ITPRID1, EMC2, LOC102723545, KIF17, RHAG, SCN2A, SLC35F3, GPD2, SMAP1, MMP16, CCL21, FOXH1, KHDRBS3, TET1, KLK9, AP2A2,
EPN2, ARHGAP1, RBSN, NPEPL1, ACKR2, VCPIP1, NUDT3, MYADM, STMN1, INO80, SEMA4F, SF3B5, FBXO45, HILPDA, HTR2A, FNTB, DKK3, PABPN1L, TRIM35, CLEC4G, ATOH8, KLF13, XKR7, TREM1, NDST1,
CPNE4, ELFN2, GABRA3, C10orf62, SLC2A9, TEX10, GASK1A, CHST9, SDCBP2, PTPN1, MAN1C1, CCDC25, SDHA, GPRC6A, GLYCTK, SPTLC3, ACE2, DIABLO, CDC42BPB, TIMM17A, C10orf90, CD28, SENP3, RAB12, ATXN7L3B,
PACS1, THY1, SLC25A14, TAX1BP1, R3HDML, GINS3, SYNPR, MMADHC, GNAO1, TMEM95, LRRK2, ASCC3, SLITRK1, RUNX2, KLF14, SLX4, S100A5, ITGA7, GAS2L3, IFRD1, STK32C, MNX1, TLK1, GJB4, B3GNT2,
SERPINB4, CSNK2A1, PKDREJ, ENO1, SIGLEC10, KCNMB3, CDH10, TTC9B, CYRIB, SGMS2, B4GALT6, CLIC5, ME3, ENC1, NAA16, DKKL1, B3GALT2, RBKS, STIM2, CLSPN, XRCC6, DUSP3, KRT28, TSPAN5, CTNNA2,
GADD45B, GOLM2, ZRANB3, C11orf97, FAM120C, SGTB, ACAP3, GALNT2, SSMEM1, FIMP1, RBM26, LCMT1, RALBP1, MYL4, C9orf40, DPM1, CZIB, CACNB3, RNF224, NCALD, CDIPT, FAM110C, TNPO2, SRPK3, MICAL1,
HGFAC, THOP1, EIF4G1, SERINC4, G2E3, VSTM2B, FAT3, CIMAP1A, TBR1, PDGFC, KEL, TRPC6, VPS16, MRPL27, MST1, TMEM50A, KBTBD7, RIOX2, PLOD2, PCLO, PSRC1, COL24A1, MOCS3, ETV5, GNB5

Low expression (594):
CLDN4 ITGA2 TTC38 ARMH1 SULT6B1 NAGA ZNF566 ANO2 CFL2 C1orf52 PACSIN2 TIE1 FAM168B SLC15A5 TMPRSS11F MOGAT1 TESPA1 TSPAN8 PAPPA TRMT1L VEGFA PBXIP1 PLA2G7 OR10V1 TXNRD1
VSIG10 RNF212 SOWAHB DDX55 SNX4 UQCRFS1 TAOK2 DNAH5 GPN3 AGTRAP UNC13C CCND3 DYDC1 C5orf46 DAAM2 IFT172 ELL3 ABAT MROH7 SLC16A3 DNAH11 CDC7 GLUL TMEM41A MAPK15
ATP1A2 VAMP1 ALPK3 MMP15 ARFIP1 PIP4P1 ACBD7 PADI2 BPIFC PRPS2 SLC2A4 KCNN3 GPHA2 TRIM56 LRAT PHLDB2 TTC4 AHCYL2 SIL1 ADGRF4 PARVA TSPAN6 OR52L1 BCAN CABP4
GTPBP10 HTRA2 LCP2 TEX11 HEATR6 PTGDS MASP2 TTK GJB1 TMEM225 HORMAD1 NFKBID PKD2L1 SREBF1 SMCO2 MAP3K4 MAP3K21 SNTB1 KLC4 WNT6 CAT ADGB OR13A1 MXRA8 KRTDAP
SERPINF1 SERINC5 GFAP CLN6 MED18 PM20D2 ZFP91 TUBD1 OR14J1 CAMP HSPG2 TIMP3 TAFA4 RINL RANBP10 OCM USP40 IQSEC1 IVD ODAD1 PDE6C UBN2 ATP11C ATP11A SLC2A1
KCTD8 SPDYA EML3 MPI MAGED2 VPREB3 POU2AF3 CGNL1 GPAT4 TSHZ1 FAM124B LMTK1 NADK2 CFD ZBTB7B ST6GALNAC3 GJA1 SERPINB1 GDF11 RING1 C19orf38 HCN4 SGMS1 ATAD5 PRSS42P
WFDC9 TMEM145 RCBTB2 TMEM106C CLK1 CLDND2 PRR18 PAFAH1B3 LAX1 ADAM21 NXNL2 OASL MAP3K10 GABARAP CENPI ZNF23 SYTL3 GPR37L1 CLPSL2 GJB6 OR13J1 TPRA1 PRPF38B OLIG2 CXCL6
STEAP2 FRRS1 FAM174A ODF2 SLC13A3 CREB3L1 TOB2 SRCAP TAS2R16 PCDH10 EVX1 QKI MIER1 RFT1 FAM89B SPTSSB RASSF8 DLX2 MRPL18 NDUFC1 SELENOV KLF2 RERE CHPT1 ERI2
ZNF726 PREX2 STON2 SOX13 DACH2 SLC25A39 ALDOC VWA5A ARHGAP12 FBXO41 LGSN EIF1B CTXN2 FAN1 OSBPL7 CDKN3 PANK4 TTR GLIPR2 LRP2 SFXN5 LAPTM4A PDIA6 SLC51A BEND6
UBASH3A TNXB FN1 SP1 LHX9 HLX C2 SGSM3 RCL1 MATCAP1 SHD SLC39A12 B3GNT5 P2RX5 SELENOP TRIM28 ARHGEF10 PRKCSH OR1M1 OR4N5 NSUN4 WDR31 PRRX2 ZXDC VWCE
C16orf54 FCHSD2 FGF8 CLK3 DDX60 CECR2 OR2C1 SELENBP1 PTPN13 OR52B4 PCID2 TAS2R41 OR1J1 SPINK8 ITGB5 TUBE1 PHLPP1 SETD1A DNAJC27 OR11A1 CHRNA3 ZNF627 AQP4 DNAH7 CERS2
CCL25 MANBA NOTCH2 CREBL2 C1orf50 MARCO POLR2H MFSD2A ADAD2 TRAF5 TNNI3K CHTF18 PIEZO1 CHRM5 RAB11A KIAA0040 TMEM252 PIERCE2 SLC29A4 CEPT1 TOPBP1 STX18 TTLL7 FAM193A CRLF2
PIGG RP1 FNBP1 BBS2 SLC25A10 AGBL1 B3GNT4 MMP3 LHX5 CLCC1 CAV3 PHGDH TSC22D1 ABHD11 NUBPL RICTOR LOC100129924 IGF2 ITGB7 DENND6A DCTN1 KDM2B PLPP2 RARRES2 GAST
ISYNA1 APPL2 WNT2B MC3R ADHFE1 NPR1 TEX36 FAM181B KNDC1 TRIM38 VLDLR RASSF4 ZDHHC3 TLN1 DNAJC5G CLIC6 ITPR2 TINAGL1 HAL PPP1R10 UPP2 FAU CRYGN CEP120 PGGHG
HIPK4 TRPM3 CLASP1 SERPIND1 JUN SFRP2 NDUFS8 PMP22 CP ACTR5 SNCG CREG1 TYW5 GULP1 CAPRIN2 CARS1 EPAS1 TSACC SHROOM1 LRPPRC MED16 PLA2G12A IL17RB RTRAF WDR35
GDPD4 MMP7 PNPLA3 SHROOM4 MRPS15 SLC38A4 MYL9 IKZF2 NOTCH3 LRRD1 PCCA SH3BP1 PNKD TEAD1 LAMP1 NDRG2 DNA2 KCNH2 LGALS3BP GPRC5B VEGFD TJP3 TFCP2 VIM TPCN2
IGFBP7 PGGT1B MMP14 CCDC92 SMG1 PIM3 NHLRC3 AGO1 NLRP3 PDLIM2 USP8 GAB1 LYZ THUMPD2 ATP10B NID2 SLC4A1 TANC1 P2RX6 S100A16 TCF19 IGDCC4 KCNJ16 SLC25A34 STMN4
PBLD PRUNE2 HMGA1 PCNX4 ODF2L CDH3 APC2 VWA8 OR7C2 EPCIP PPFIA1 OR1I1 LGI4 SLC4A2 FCF1 CLDN19 DNPEP DGCR2 ATP8B1 HNRNPH1 CRYBG1 TIMP2 MKI67 ANTKMT TTC34
IMPDH1 NRXN1 ANXA5 P3H2 CLUH CDC50B TMEM45B GUCY2F RRP1B MTM1 SLC24A4 ZNF182 GPR149 ADAM11 SPARC EPYC C1QL2 TTYH2 PYGB ALDH9A1 KLK6 UBA2 CHD7 LYPLA1 OAT
LOC102723903 PLCE1 AGO3 DPYSL2 LRIG1 CETN1 SLC26A5 RBL2 RGS10 CA14 PDGFRB ORAI1 STYXL1 ARHGAP6 ADARB1 C4orf46 FTCD MYADML2 UAP1L1 PACS2 RPS15A CITED1 ANKUB1 POLD4 NEMP1
HMBOX1 GSN STMND1 ACSM4 PRDX1 SLC25A17 SLC17A2 PIDD1 COL4A5 COX7A1 B9D2 MTHFD1 ZCRB1 CCKAR LDLRAP1 ACSS2 BSDC1 MED21 FAAP20 FGD1 MBP KCNK15 PLEKHO2 PIGH IBA57
CDHR4 TP73 ZC3HAV1 G6PD FBXO44 ATP1B2 TMEM14C GNRHR LEMD2 EDN3 COX4I1 EPB41L3 TSSK4 NFYC MED12L FGFR3 RPGR SORBS3 ORC3 GAS2 NACC2 MAOA PROP1 CAVIN4 CUBN
EOGT NIF3L1 ITGA3 FCN1 RCAN3 CCDC180 TBC1D9B VCL TMPRSS12 ARRDC1 FNDC11 CUL4B NDUFA3 SOX10 ADCYAP1R1 MGP SSBP1 CD63 SUN3 RPL3L PDE6B SLC23A3 PKN3 PDK4 MFSD6L
PRKRA HSPB8 NBEAL2 LPIN1 CASKIN2 MICALL2 MAD2L1 IL27RA TBC1D16 MMEL1 LETM2 RANGAP1 EIF4B PIGT KLHL9 CHFR SPR KRT40 ABCC8
